# PMC6373176-204 2018 2354 MOESM2 ESM.xlsx-DE siKEAP1 RED UP GREEN DOWN-Gene Name

Organism: Homo sapiens
Source: Enrichr library Rummagene signatures
Set type: gene sets mined from supplementary tables of open-access papers
Resource: https://rummagene.com/

Labelled up (1311):
SIN3A, NUTM2G, INF2, UGT2B4, TMEM97, MYOF, KDM5C, SETDB1, ARL4D, PHLDA2, ACKR3, CUTC, COBL, ADAP2, SLC25A27, ZNF618, MGAT2, CCL23, HPGDS, NCKAP5, TMEM80, MICB, CPVL, LIM2, PSMG4,
COPB1, YWHAQ, MAGT1, CSF3, TRIM10, IDNK, TSPAN13, RPS17, APOLD1, L3HYPDH, SH3PXD2A, CFLAR, CALU, HSD17B14, DCUN1D1, ARMC9, OXA1L, VSIG10, ZEB1, VIPAS39, HSP90B2P, GDA, PSG9, TTC7A, RIMKLA,
TM4SF1, RPS6KA3, MITD1, PMP22, AKR1C3, SLC47A1, DYNLT1, NIPA2, GSTA2, LRRC28, AKIRIN2, CCDC89, RBBP4, SLC6A9, KDF1, SRR, MS4A7, PRPF31, ACOT12, HSPB8, NIBAN1, RTN4, TMEM114, SLC35A3, TESK2,
TMEM185B, UGT1A7, CCDC149, ETFB, GLUD1, PLK2, NCF2, SAT2, BRI3, HPCA, TMEM107, SOWAHD, ARHGAP22, SRD5A1, CSF2RB, MRO, FGG, SCFD2, SUCO, BCAT1, AGPS, OSGIN1, NLN, VWA3A, SAMSN1,
ZFYVE28, SLC38A4, SRSF7, SANBR, CXCL1, BLCAP, CDC14B, UQCC5, CAPN8, MARK2, CPED1, IRAK2, SMIM29, LNP1, TPCN2, SLC5A11, CCND1, STX3, MAP2K6, KEAP1, TTC3, CYP4F2, ADCY4, ARL6IP5, C8orf44-SGK3,
EPDR1, HLA-DQB2, OR4N2, SLC9A8, SIRPG, RGS16, H2BC5, FST, HIBADH, MEST, PIEZO2, ANXA1, ADAMTS20, UTS2B, RAI14, ARHGAP4, ST3GAL6, PLPBP, TNNI3K, BBIP1, PI4KB, DCAF7, OR1L4, PHOSPHO2, NCF1,
NEK1, SOX17, SULT1A2, CCL15, HERPUD1, HLA-DMB, FPGT-TNNI3K, LOXHD1, GNG12, PGAP2, FGF13, ZBTB41, SPSB2, LARGE2, ABCC3, ATP1B1, JOSD1, SCARA3, ASAP2, NME5, ABTB3, SEC14L4, MTERF1, CPPED1, DENND5A,
VSX1, KITLG, NR1H4, NANOS1, SLC38A12, LCP1, TREX1, TLCD5, AIF1, CELA3A, VGLL4, IL1RAP, MSI2, SLC43A1, MAPK9, SRXN1, UGT2B11, ALDH1A1, CPAP, NRTN, MYL12B, LGALS1, MMP19, TMEM14A, CTH,
RRAGD, FOXO3, MRC2, USP11, SLC25A43, MMP24, COLEC11, ACTR3B, PAQR9, MIEF1, LRRC57, NUTM2B, ACADL, ADAMTSL2, NOL4L, GCNT2, ADHFE1, MPP3, ASPSCR1, CLDN4, MS4A4A, CWC25, EDEM3, DACT2, RELL1,
SLC17A4, RABL2A, MAPDA, MAP7D3, F2RL2, SSR1, LRMDA, EFNA1, CES2, DCX, JARID2, PCLO, ELOVL6, TCP10L, CYREN, RABGEF1, FBXO30, TRIM36, SLC46A1, RABGAP1, FAM24B, KCNMB4, RBM24, TET1, KIAA0513,
CA5A, SPP1, TGFB3, SGTA, WARS1, PARD3, CNTNAP3B, DHRS7, NECAB2, ABHD4, TMEM200B, SLC48A1, PSG8, TMOD3, XIAP, RPS3A, MTAP, SULT1A4, ZNF268, TRAM2, PROSER3, PRR7, SENP5, SMC6, OR8B8,
GNA13, SFTPD, ARMC3, PAWR, TOX4, PDXDC1, PIR, CDC14C, WHRN, NCBP2, TAF7, MBD3, HSPA5, CPNE1, BET1L, ZNF90, ERICH5, SLC7A2, CRLS1, CARD19, DOCK5, SIAH2, GSR, ZNF507, BEX1,
EMP1, CAPN2, SASH3, MMACHC, MS4A6E, SULT1C3, SLC25A36, OCRL, CYSRT1, BCR, CBR3, EIF4EBP1, TSHZ2, ULK2, IGF1, TMEM14EP, CCL4, SLC28A1, CCNJL, PRELID3B, PAK2, TCEAL8, UGT1A6, HLX, CYP4F11,
NFASC, EVA1A, TMEM14DP, MPPE1, FAM204A, NRAS, GSTO1, NUTM2F, DCT, SVBP, NUTM2A, SH2D2A, ZNG1C, DCTD, ALDOB, CAPRIN1, DNAJC10, SLCO1B1, RCBTB2, ARV1, CSF1R, MAP4K5, STAMBP, STX5, CORO7,
GPC1, MRPL52, MBOAT7, TTLL4, VTA1, MB, AKR1C2, AP1S3, ARHGAP21, PDE6A, CCL4L1, MACIR, SMCO2, FAM162A, PUDP, SIRPB1, ECI2, TMED6, OR4N4C, VLDLR, DMAC2L, TMEM25, SRY, ZNG1A, CNOT2,
EXOC6, FICD, ALDH3A1, CES5A, DNAJC1, FCHO2, SCHIP1, GLUL, UGT2B7, PBXIP1, HYCC1, ZCWPW1, CXCL3, MED28, AHNAK, PID1, SLC7A9, AEBP2, GATAD1, PSG6, ZNF324, FYCO1, PICALM, DVL1, CAVIN1,
SLC39A5, CEACAM5, USP54, CHURC1-FNTB, GIMAP1, DAB2IP, NUTM2E, LARP6, H2BC13, KCNE4, SENP6, TRNP1, COX20, TSC22D3, SORCS3, LAT2, PHEX, RP2, CDK15, GBE1, NUP58, RAB10, ZNF728, MIGA1, NSMCE4A,
SNF8, DHCR7, B4GALNT1, ZNF490, CD6, PIGS, RAB21, DESI2, CES1P1, SYNJ2, ADORA3, KLF4, UGT2B28, MTMR1, BLOC1S6, KRTCAP3, CDC37L1, KYNU, PGD, CPN1, ABCC1, AOC3, HSD17B2, RNASE3, PSG1,
EPB41L3, TSTD3P, NFYA, PSMD7, OR1L6, EDC3, IL1R1, FZD2, ITGA7, CPLX2, EMC9, ZSWIM3, EHD1, FTO, GABRE, ABCC2, CSTA, SPAG16, APOL6, NARF, HYPK, DNAAF8, DMRTA1, SEC14L2, BNIP3L,
MGME1, LMBR1, VPS4B, C1GALT1C1, ZNF117, FBXW10, PSG4, RPRD1B, HRCT1, FAM20A, PTP4A2, POU6F2, IER3IP1, FAM217B, RHCG, ARMCX6, MST1R, ZNF708, IGF2BP2, BEX2, CDA, NIPSNAP3B, DOK4, CAP2, GPR183,
FAHD1, TM7SF3, MICA, HDGFL1, CYTH3, PRIM2, MAL2, NRG1, FOLR1, SMTNL1, APBB3, CUEDC1, OSBPL11, ADAM17, MYO5C, UGT2B17, TZMP1, ST8SIA4, SIGLEC10, MAFB, RBL1, PREPL, PCYT1A, DKK3, GNPAT,
UPB1, BAG2, SDHAF2, OPN5, GOLGA5, ZER1, TMOD1, UGT2B10, FAM24A, TMEM14C, CYB5R4, TIMM13, TMEM156, ZXDB, GSTA1, SMPX, TNFSF18, SLC4A11, CLEC18A, IKZF1, EDN1, CALHM6, ANO3, DDIT3, IQCJ-SCHIP1,
TLR6, SPSB1, PSAT1, ALDH1L1, SIGLEC11, SFXN5, GOPC, LSP1, THSD4, DOCK7, PLEC, MSRB2, TRIM7, C5, GCKR, TBXAS1, RTCA, KRI1, FAM161A, CMKLR1, GFOD2, HDGF, ABHD3, PLAT, KCNQ1,
AMMECR1L, ANKRD13A, ABHD14B, DRC4, NYNRIN, ZNF718, MOSMO, YTHDC2, TENM1, SLC17A2, TBC1D22A, PIM1, ENTPD5, PCSK5, MOB1B, VPS51, PPP2R5A, NADK, ADAMTS17, CD163, ZNF629, GLRX, MEAF6, MSANTD3, DNAH17,
THAP4, PALD1, EMILIN1, MXD1, ZXDA, TLK1, SULT1A1, ASB13, GADD45A, CEACAM7, SCCPDH, TENT5C, CILK1, ACAP3, PPARA, ZNF484, UNC5CL, OLFML2A, WIPF1, PAIP2B, INIP, UCP2, KRT85, TMEM41B, ELAPOR1,
HID1, GFM1, SUN3, PCBP2, PHGDH, PNRC1, ITGA3, LYVE1, SGCB, ENPP1, RPS14, CMC4, CD209, FBLN5, ESX1, KMO, RPL13A, TAB3, RGS1, TSC22D2, CBR1, FAF2, GPR65, BIN1, TMEM253,
SLC25A37, ACOT9, AQP9, PPP6R3, DOP1A, GNAO1, NEK11, ELL3, SLMAP, SLC67A1, NDRG1, TSPO, PARVG, LRRC31, STK31, UBALD2, ITGA9, POLR3G, MAPT, FBXW2, RND1, RDH12, NXPE2, UBE2H, PDCD7,
CHST7, HCRT, AADAC, LAIR1, APOA4, CLNS1A, RPS23, CD3D, BATF, GADD45B, ATF5, PITRM1, SVIL, ID3, INTS9, COL12A1, GATD1, GPX2, TRIOBP, PLEKHG4, HSPA1A, SH3RF2, ANGPTL4, SUSD4, GALNT10,
ZNF880, GFPT1, CDHR3, DCUN1D4, CKS1B, ADNP, TFF1, BMS1, TTLL9, KIAA0319L, REN, GDF7, JAKMIP2, SNCG, APOA5, NDUFA3, PRDM1, OSBPL10, IKBKG, TMEM14B, UGT1A9, CABLES1, OR4N4, MTX2, KCMF1,
MICALL2, DPP6, FLNB, HGH1, ULK4, NLRC4, RUNX3, DNAJC16, MYO9A, SEC16B, INPP5E, SDC1, HIPK2, AQP7B, MPEG1, MS4A6A, CEACAM6, C2CD3, CKLF, IGF2BP1, MAFG, TAL2, PACSIN2, FGD2, STMP1,
HSD17B3, ASPH, DACT1, ALOX5, MOB3A, F5, TRIM31, AP2A2, YTHDF2, COL11A2, PRDX1, HBA1, RWDD3, ADIPOQ, MBOAT2, PDCD6IP, CENPQ, BMX, AFP, MGLL, CDC23, MPLKIP, TMEM238L, CAPN13, ANGPTL6,
FADS2, KIAA1217, GPR20, SLCO4C1, FNTB, AAR2, CTTN, PZP, KYAT1, RHOBTB3, MPV17, MAP2, SNTB1, ELK1, MARVELD3, SFN, CCL20, MAPK6, KIF16B, KATNAL1, DNTTIP2, TNFAIP3, PDGFRL, LST1, AIFM1,
APELA, GSTM2, CCL4L2, GSAP, SH3BP5, SQOR, TAF9, PABIR2, MYO3A, FANCL, CCDC125, DENND2C, METTL21A, PCK1, NUPR1, MTHFD2, NPR2, MAST1, CRYAB, SLC17A5, GTF3C6, ZEB2, CXCL2, STXBP6, AKR1C4,
VAV1, RGCC, TALDO1, ANKAR, SPATA13, RHPN1, DSG2, ABCB6, NUDT3, PITPNC1, LAMA4, AKR7A2, CYP2E1, HAMP, PSG7, CRP, DHX32, TSPAN12, ZNF878, GBP1, PHACTR2, PDE4DIP, TPRN, ZNF726, PIGC,
KLHDC9, MAGI2, FUT4, TUG1, VXN, STK32C, PLSCR4, TXNRD1, TENT4B, ZNF595, MAGED1, KCTD17, PLET1, FAM216B, DMKN, RNF43, KLHL34, CD72, COPA, NUP210L, ARMH3, SPTY2D1, IGFBP1, CD37, EXOC1,
EFR3B, GORASP2, ABHD11, ING3, SGK3, SPTBN5, STAB1, CCDC107, PRRT1, HTATIP2, TNNT3, SLC7A5, MAP3K13, MRPL53, INTS14, STAT5B, AMIGO3, NT5E, SLCO1B3, ZNF324B, SYS1, ANXA8, TAF9B, TMEM254, APOBR,
BHLHA9, GSTA5, PDLIM2, MTHFS, EID2B, PTGR1, IDS, DENND4C, TMEM42, NCBP2L, MET, BMPR1A, GSTA3, KCNQ5, SCUBE1, MS4A4E, ZNG1B, KIFAP3, PIGK, CELA3B, FRMD3, CHAC1, NAA20, SLC22A15, ARL13B,
PUSL1, SLC38A6, CYP7B1, TMEM50B, MYL12A, RBM44, SGCE, JMY, AARS1, RPL23A, LMO2, SNAI2, SMC1A, ADGRE2, UBE2Q1, ACYP1, FZD4, INPP5D, GLMP, CNTNAP3C, S100A6, WDR44, HTR2B, INHBE, XBP1,
GFRA4, PDSS2, CD300A, BLVRB, RGS10, ST6GALNAC2, HS3ST1, ASNS, CCDC88B, FAAP24, SAT1, SCN8A, SIRT6, CPT1A, SLC35A2, SHTN1, GBP3, HHEX, INSR, FUCA1, BCCIP, TRIM23, STN1, ST3GAL5, MAX,
CYP3A43, ELL2, IFT80, EPHX1, GUCY1A1, TAX1BP1, YIPF2, RBCK1, SNX22, HACD1, CLU, VDAC3, RAB7B, MBP, CDYL, CDC42EP2, IFT81, EVC, ADGRG2, MLLT11, ZFAND5, HYLS1, NCAPD3, CUTA, RFX2,
RRAS2, ZNG1E, BEND7, ELOA, SLC40A1, ENPP3, OR51M1, FBXW10B, LAIR2, RNF152, MCF2L, CMTM3, TNFRSF11A, R3HDM2, ZRANB2, TGFBR2, LIMD1, SLC6A6, LBP, KCTD21, ADGRE5, PHLPP2, GIMAP6, GRID1, ZNF219,
CARD6, SLC37A2, CD320, EPB41L1, TXN, ALDH1B1, KRTAP3-1, LMNA, SIGLEC16, HABP4, ARFGEF3, UGT2B15, DNAJB4, ECPAS, CRIP3, GYPC, OTUD6B, JKAMP, EBI3, FFAR4, PFN2, BPTF, ITPR3, TCEANC, SOD1,
DERA, NRN1L, DNAJB9, HCLS1, NAV2, PIGV, MUC19, MID1IP1, NCDN, AQP7, ISCU, OTOS, AKR1C1, CLEC18C, AKR7A3, PNKD, ANXA2, ZNF732, ANXA2P2, WSB2, PDXDC2P, VEGFD, ACVR2B, LURAP1L, CNP,
SORCS2, BNIP3, CNNM2, ANKRD13C, RNASE2, AQP7P3, SPOPL, TFB1M, RCAN1, GALC, ZG16, UGT1A8, MROH2A, RPL28, PCP4L1, CTSO, DHRS1, DCTN5, JUND, SEC23B, MEIS2, RASA3, MAMLD1, PDCL, GRIN2D,
C2CD2L, CDKL5, CTNNAL1, ASF1A, BIRC8, PREX1, GBP2, NECTIN3, PROX1, FAM228B, SLC16A4, RBP7, NFATC2IP, TSLP, PGRMC1, RDH5, RANBP2, NR0B1, NUDT6, AKR1B15, ADAMTS2, SYT7, SLC16A5, XPR1, ODF4,
AKR1B10, MEGF9, POLR1F, ZFHX3, CIAO1, ENPP2, PSG3, USF3, BLZF1, NQO1, CTNNB1, POLR3D, ZFAND2B, PALLD, UGDH, ZNG1F, EIF2AK3, AKR7L, SLC47A2, CAV2, MAGIX, PFKP, TUBB2A, CCDC3, CCDC158,
CMTM4, HLA-DQB1, NIPAL3, ACSL5, NUTM2D, GPR135, TDRD6, EHBP1L1, THEMIS2, YIPF6, BBOX1, MEAK7, AKR1B1, CHURC1, GCNT1, RHOB, JAML, ZBED5, RPS6KA1, CABYR, GJA4, FGFR2, SLC22A3, AGFG1, SULT1A3,
DCLRE1A, TRNAU1AP, IFI35, CEACAM1, CYP26B1, CRYBG2, EID3, ADARB1, LRP11, UQCR10, RABL2B, IL17RC, TBC1D14, SULT1C4, DIPK1A, TMEM92, CAMKK1, SRPK2, SPRR3, GNA12, PRPF4, MED6, MRC1, HSPA13, RIPK2,
SRSF10, PAX2, EIF4E2, ZDHHC18, SPAG9, CCDC91, GSTK1, DHTKD1, MELTF, ACSS1, IL15, TACC1, CYP4F3, GPN2, KCTD1, CLEC18B, TMEM50A, TGM2, BIN2, TMEM250, CYP4F12, CNTNAP3, SMIM14, TMEM38B, WDR7,
SEL1L, HPGD, FKBP1C, C3AR1, TMEM35B, HBA2, KCNJ8, CAPN11, OTULIN, FKBP1A, HDAC4, CD109, DPM3, PLOD2, IFNK, NUP153, CEP20, FAM174B, LAMC3, ZNF512, KLHL5, SRPX2, FOXA1, BACH1, NCF1B,
ANXA8L1, FCER1G, DYSF, BHMT2, PPP1R12B, TOR1B, SLC7A4, GAS2, CALHM2, IL17RB, GLUD2, MKRN2OS, RINL, ALDH3A2, GPHN, PCDHGA8, ANKRD44, NR5A2, DVL1P1, SLC1A3, DCTN4, NCF1C, GXYLT1, NIPSNAP3A, UROS,
PNRC2, NSD2, MTERF2, HLA-DOA, ZNF716, GREM2, VSIG10L, FLYWCH1, CES1, CHRM4, TMEM61, CDC50B, SLCO1B7, HSP90B1, CYP3A5, EIF3L, RAC3, H2BC18, SPATS2, UGT1A10, CD247, TMEM117, SATB2, FKBP7, TRIQK,
HMOX1, PANX2, SLC35D1, KIAA1671, DNAJC12, STRBP, WDR33, ZNF358, SLC35E3, S1PR3, FLVCR2

Study: PMC6373176
